microRNA set: nucleobase-containing compound metabolic process
Species: Mus musculus
Database: miEAA, miRPathDB GO Biological process mature

microRNAs (10):
mmu-miR-7085-3p, mmu-miR-206-3p, mmu-miR-369-5p, mmu-miR-450a-5p, mmu-miR-532-5p, mmu-miR-186-5p, mmu-miR-713, mmu-miR-1932, mmu-miR-100-3p, mmu-miR-3080-3p
